Organism: Homo sapiens
Source: Harmonizome dataset GO Molecular Function Annotations 2023
Set type: molecular function
Association: gene-molecular function associations from curated gene annotations
Measurement: association by literature curation

Genes (66):
A1CF, ACTN1, ADAD1, ADAD2, ADAR, ADARB1, ADARB2, AGO1, AGO2, AGO3, AGO4, APTX, CLTC, DDX60, DDX60L, DGCR8, DHX15, DHX30, DHX33, DHX36, DHX58, DHX9, DICER1, DUS2, EIF2AK2,
EIF4A1, ELAVL1, HNRNPU, HSP90AB1, HSPD1, IFIH1, IGF2BP1, ILF2, ILF3, LRRFIP1, MBNL1, MSN, MTDH, MYH4, NLRP1, NLRP6, OAS1, OAS2, OAS3, OASL, PRKRA, PRKRIP1, RC3H1, RC3H2, RFTN1,
RIGI, SLC3A2, STAU2, STRBP, SUPV3L1, TARBP2, TFRC, TLR3, TLR7, TLR8, TUBA1B, TUBB4B, VIM, ZFR, ZFR2, ZNF346

Gene list: double-stranded RNA binding
Interacting selectively and non-covalently with double-stranded RNA. (Gene Ontology, GO_0003725)
Link: http://amigo.geneontology.org/amigo/term/GO:0003725
